Gene set: hsa-miR-502-3p
Species: Homo sapiens
Database: Harmonizome dataset TargetScan Predicted Conserved microRNA Targets
Link: http://www.targetscan.org/cgi-bin/targetscan/vert_70/targetscan.cgi?mirg=hsa-miR-502-3p
Set type: microRNA
Association: target gene-microRNA associations predicted using conserved miRNA seed sequences
Measurement: association by computational motif search

Genes (226):
SEC63, NAP1L5, ADAMTS3, MYNN, SEMA3C, SNX13, SAMD12, RBMS1, ARPP21, ZBTB43, LMX1A, RBM41, KCTD9, MYCN, ZMYM4, TSHZ3, RNF144A, RPRD1B, UBE2H, CUX1, ST8SIA2, COL10A1, CLIC4, DCC, ATXN1,
CHMP1B, ATP1B1, OGT, CIT, SLC25A26, TFDP2, APAF1, TCEAL4, SRSF3, HERC1, EML6, JADE1, RAI14, TRERF1, SPOCK1, RCC2, CSDE1, TULP4, CDK6, TP53INP1, B4GALT5, ATP11A, ELAVL2, RC3H1, TARDBP,
PPP3CC, CBLL1, KDM4A, PPP2R2C, KDM7A, ZFHX4, NRBF2, LSM5, PSD3, DNAJB6, PHOX2B, HYCC2, ANP32E, ATL1, HMGCS1, PPP2R5E, PTPRF, KLF12, POU3F1, MPL, CDH5, SHPRH, GAN, HOXD10, DOK6,
ASPHD2, GLI2, KIAA0408, ADCY2, ZC3H12C, DCUN1D5, PRRC2C, KRAS, CLDN11, KBTBD2, TUSC1, RMND5A, USP37, OSBPL3, PLS3, ZRANB2, HOXC11, ESRRG, NONO, RPL15, CFAP44, ACTN1, TENM2, GABPA, PEX5L,
TGFBR3, DRD1, PPP3CA, NECTIN4, AFF4, CRAMP1, TRAK1, STIM2, SETD7, ZIC4, NIPSNAP2, PDE3B, TMEM151B, COL4A3, PCDH9, CPEB2, NR1D2, SLC39A9, KPNA4, SBNO1, SLITRK3, FJX1, TMEM248, FGF9, TET3,
AHCYL1, CIPC, ARID5B, RUFY3, HERC3, TMEM198, AHR, PTBP2, PRPF3, CBFA2T2, SYNE2, UCHL5, PAFAH1B2, CNOT6L, IER5L, PPP4R3A, SERTAD2, AGFG1, UBE2E2, BHLHE41, NCOA4, CACNA1E, EEA1, ANKRD50, WTAP,
A1CF, XKR6, LIN7C, LYSMD3, PLEKHB2, PPP3R1, UBE2R2, WDR82, LDHA, BCL7A, DCLK1, PEG10, LHX1, RAP1A, CSNK1A1, DIAPH1, RPH3A, PDZD2, SNX18, STRN, YY1, ZNF644, NOS1, EFCAB14, MLLT6,
FNBP1L, PSIP1, RAPGEF2, TET1, MEF2A, XPO1, SCN2A, DLGAP2, SET, ANKRD52, KCNA1, SCN2B, CALD1, CCDC50, CLASP2, GRIA1, PLD3, NLK, STK24, CBL, APC, EVI5, ANTXR2, MTCL3, BCLAF3,
NHSL3, MEGF10, RUNX1T1, E2F3, ONECUT2, LUZP1, FOXP2, HNRNPDL, ANKRD28, PCDH17, RIMKLA, NUS1, KCMF1, FAM131B, ATP2B4, ZBTB33, GPR107, SLC8A2, RORA, FXR1, AMOTL1, MGAT3, PTPRD, COL19A1, NUCKS1,
SH3PXD2A
